Organism: Homo sapiens
Source: Rat Genome Database disease ontology annotations
Evidence codes: EXP inferred from experiment; IAGP association of genotype and phenotype; ISS sequence or structural similarity

Genes annotated directly (4):
- TCF4 (transcription factor 4): EXP from CTD PMID:17436254; IAGP from ClinVar; IAGP from OMIM; 21 more
- CNTNAP2 (contactin associated protein 2): EXP from CTD PMID:19896112; IAGP from ClinVar; IAGP from ClinVar PMID:25741868; 1 more
- H1-4 (H1.4 linker histone, cluster member): IAGP from ClinVar PMID:25081361
- NRXN1 (neurexin 1): EXP from CTD PMID:19896112

Disease: Pitt-Hopkins syndrome
A syndrome characterized by intellectual disability and developmental delay, breathing problems, recurrent seizures, and distinctive facial features and that has material basis in heterozygous de novo mutations in the TCF4 gene in chromosome 18q21.
Identifier: DOID:0060488
Synonyms: PTHS; severe epileptic encephalopathy, with autonomic dysfunction; syndromal mental retardation, with intermittent hyperventilation
Parent terms: is a autosomal dominant disease; is a intellectual disability; is a epilepsy; is a syndrome; is a Hyperventilation
Child terms with annotated genes: cortical dysplasia-focal epilepsy syndrome (1); Pitt-Hopkins-like syndrome 2 (1)
